Pulmonary Pathology
Homo sapiens, Enrichr library DisGeNET

Set type: genes associated with a disease
Resource: https://www.disgenet.org

Genes (14):
- AVP (arginine vasopressin)
- AXL (AXL receptor tyrosine kinase)
- BCL2 (BCL2 apoptosis regulator)
- CCL2 (C-C motif chemokine ligand 2)
- CD44 (CD44 molecule (IN blood group))
- CSF2 (colony stimulating factor 2)
- EPAS1 (endothelial PAS domain protein 1)
- ESAT (esterase activator)
- GGTLC1 (gamma-glutamyltransferase light chain 1)
- HSPA4 (heat shock protein family A (Hsp70) member 4)
- IL4 (interleukin 4)
- LOC102724197 (inactive glutathione hydrolase 2)
- TNF (tumor necrosis factor)
- TSLP (thymic stromal lymphopoietin)
